# Epithelial Hyperplasia Of Skin

Organism: Homo sapiens
Source: Harmonizome dataset DisGeNET Gene-Disease Associations
Set type: disease
Association: gene-disease associations curated from genetic association studies
Measurement: genetic association by data aggregation from genome-wide association and other genetic association studies

Genes (76):
ADGRV1, APOC1, AQP3, AREG, CCL20, CCR6, CD109, CD34, CD44, CDK4, CKAP4, CTNNB1, CYP26A1, DLX3, DSC3, E2F1, EGF, EGFR, ELOVL3, EPGN, FAT1, FGFR2, FGFR3, GABPA, HBEGF,
HIF1A, IFI16, IGF1, IGF1R, IL17A, IL17B, IL1A, IL1B, IL20, IL20RB, IL21, IL22, IL23A, IL6, ITGA6, KRT16, LGALS3, LIG1, LOC105371045, LRIG1, MKI67, MMP10, MYB, NFE2L2, NGFR,
PCNA, PI3, PLA2G1B, PLA2G2A, PLA2G6, POSTN, PSME3, PTPRC, RPE65, S100A1, S100A8, SFRP4, SLC2A1, SMAD2, SMAD7, STAT3, TAT, TGFA, TGFB1, TIMP1, TNF, TP63, TRPV1, TYK2, UVRAG,
VEGFA

Link: https://www.disgenet.org/browser/0/1/0/C0263641
